Disease: combined pituitary hormone deficiency 6
Species: Caenorhabditis elegans
Database: Alliance of Genome Resources disease annotations
Description: A combined pituitary hormone deficiency that has material basis in heterozygous mutation in the OTX2 gene on chromosome 14q21.
Identifier: DOID:0061022
Synonyms: COMBINED PITUITARY HORMONE DEFICIENCY, DOMINANT; CPHD6
Parent terms: is a autosomal dominant disease; is a combined pituitary hormone deficiency
Evidence codes: IEA electronic annotation

Associated genes (2):
- ceh-37 (Homeobox domain-containing protein;Homeobox protein ceh-37): implicated via orthology, IEA based on OTX2 (Hsa)
- ttx-1 (Homeobox protein ttx-1): implicated via orthology, IEA based on OTX2 (Hsa)
